Organism: Homo sapiens
Source: Enrichr library Rummagene signatures
Set type: gene sets mined from supplementary tables of open-access papers
Resource: https://rummagene.com/

Labelled down (629):
CWH43, AQP12A, SRRM4, GNG8, CUX2, PRTN3, NEXMIF, PSMA8, HMX3, KCNS2, PPY, SCNN1G, EPHA5, GPR26, ACSM2A, UGT2B11, MAGEB2, ZIC4, ZIC1, LRAT, TPPP2, KCNB1, FAM170B, FAM135B, RIT2,
RIMS4, CHRNA4, UNC80, KHDRBS2, RFPL1, KIR2DL5A, KIR2DS3, C1QTNF9, ASPA, PHOX2B, OR8G5, MAFA, NAP1L2, CACNG7, PTPRQ, UNC13C, TRIM55, BRINP2, PCSK2, HSD3B1, ERICH3, SCGN, CACNG6, CXCR5, RHAG,
ADAD2, ACSM2B, SLC6A5, FADS6, OR1E1, AQP4, GPR31, ENPP6, ADGRG4, CTXN2, ATCAY, NEFL, GKN2, AMER3, UGT2B10, HMGCLL1, PTPRZ1, KCNG3, SLC16A12, LCN6, TRARG1, ASB5, NCAN, TBPL2, G6PC1,
SNCB, NSG2, GRID2, DPP6, MAPK4, VWC2, FAM187B, SFRP5, ART1, KCNA4, PCDH10, KIR2DS2, SEPTIN12, NMRK2, CA7, HSF5, TMIGD1, TNNT3, KRT1, CD300LG, MAGEB4, ELAVL3, MEI4, SLC5A7, CHRM2,
KIR2DS4, NPY2R, TEX11, ASB11, BEND4, UGT1A10, KRT222, SLC5A11, SLC6A2, AADACL2, CDH12, ANO3, RFPL4AL1, PENK, SLC17A1, SLC32A1, BRINP3, ANKRD7, CELA3B, PLD5, RBM46, ACSM5, KRT27, SLC17A8, OR2L13,
UGT2B15, CIDEA, TPH2, MAGEB1, CFC1, TAFA4, SCGB2A1, MYH2, OSTN, CLCA2, SH3GL2, NUPR2, ADH1A, OR2W3, CHST9, SPHKAP, OR2T33, KIF1A, PRIMA1, NKAIN3, RXRG, CHST8, LGI1, LHFPL1, CRB1,
KBTBD13, PLSCR5, ROS1, XKR4, ACTL6B, PKHD1L1, PYY3, KIAA0408, ZBBX, HEPACAM, DPYSL5, CFAP95, OTOP3, CCL23, HTR4, ASTN1, HTR3A, ADGRA1, DLGAP2, SPAG6, OLFM3, NDST4, LIPI, BEX1, ARPP21,
PGPEP1L, CASR, CBLN2, DMRTA1, BMP3, PGA5, OPN4, ZNF880, NMBR, CA1, PLG, LCN10, CDH18, AMPD1, FNDC9, FGF16, INA, LRRC3B, TRPC7, SPOCK3, GALR1, SLC27A6, AMHR2, TEX101, SCN11A,
ABCB11, UGT3A2, KIR2DL5B, HEMGN, ABCB5, HTR3B, SGCG, ADRA1A, IGSF11, GABRG2, SLC13A1, DCAF12L2, MMP27, TCL1B, NECAB2, MPPED1, WDR64, CNTN6, ADH1C, CELA1, MRGPRX3, PIK3C2G, CELF4, ERVFRD-1, SST,
ADRB3, OR2T8, GABRA1, LRRTM3, COL6A5, HMX2, MYOT, MOBP, PABPC1L2B, ACOT12, NXPH2, KCNE2, CRHBP, SLC4A10, CADM2, ATP2B2, IL1RAPL1, SEZ6L, SFTPA1, KIR3DL3, PCDH11X, SLC10A4, LONRF2, KLHL40, CHAT,
LMX1A, ASCL1, BCHE, SCN7A, OR1E3, HTR5A, SCG3, TAGLN3, ERBB4, IRX1, CACNG5, GAL3ST3, CAV3, UNC5D, CLDN19, TRIM50, PHF21B, TCEAL5, DIRAS2, BTNL2, LMNTD1, SLITRK1, MRGPRE, SCTR, GNG13,
ATP1A2, SNAP91, SERPINB11, MOG, IRX6, CFAP221, GUCA2B, SVOP, KIR2DL2, CSH1, TMEM179, GLYATL3, H1-7, NGB, KIR2DL3, GPR88, UGT1A7, SLC7A14, OR3A1, WFIKKN2, KCNB2, KLHL34, SYT10, TMEM174, SLCO4C1,
SOHLH2, OR8D1, TMEM72, POU3F3, IQCM, KRTAP13-4, KLHL1, GRIA1, CDH19, MORC1, SH3GL3, IL25, GPR142, CCN5, MAL, UGT1A8, SFTPA2, GCGR, PIRT, SLC5A8, SYT6, UGT2B7, OR52N4, PGLYRP2, UGT1A3,
UMOD, UTS2B, CRYGD, AQP8, AQP12B, SLC30A8, LVRN, NRSN1, ENAM, SPX, BEX2, AGTR1, TAT, NRG3, GABRG1, CDH22, CSMD1, TAS1R1, MEP1B, CNGB1, SNAP25, LGI3, KIR2DL4, SYT4, NPY5R,
GPR119, SLC10A2, NTNG1, UGT1A5, CCDC169-SOHLH2, FRRS1L, ATP13A5, DCAF12L1, SCN2B, RERGL, SERTM1, NPHS2, GPR33, SFTPD, NEFM, SLITRK2, KRT25, FMN2, KCTD8, PAK5, CTNND2, ARHGAP36, ST8SIA3, CLVS2, TCEAL3,
UGT1A4, ZDHHC22, ADH1B, DACH2, ZMAT4, DPEP3, KIR3DL1, KRTAP13-2, CPEB1, KRTAP13-1, AGTR2, C1QTNF9B, UGT1A9, GPR149, NAT8B, INSL5, DNER, PCDHB1, EFHC2, KRT24, PCDH15, CNTN5, MAB21L1, KIR2DS1, MT1X,
GCG, XKR7, MS4A12, TMEFF2, IL2, PLP1, PHOX2A, APOB, TMEM132D, MRGPRD, MDGA2, FOXD3, DHRS7C, EZHIP, PRPH, LHFPL4, SPIC, SERPINA9, CALY, GRIN2A, CSH2, JPH3, CYP8B1, HRK, UGT2B28,
MUSK, VSX1, SLC6A19, UGT2B17, CMA1, KIR2DS5, FAM163B, CPNE4, CABP2, COX6A2, SLC39A12, SLC18A3, MYL2, GSG1L, SSTR4, NEUROD1, PLA2G2C, KRT9, UGT1A1, SEMA3E, RSPO2, KIR2DP1, CLDN17, TFAP2B, TSHB,
SPDYE4, GH2, OR2T12, FXYD1, FFAR1, RALYL, HSPB3, PMP2, HS6ST3, CLCNKB, ROPN1B, OR6F1, PCDH11Y, SLC7A3, NRG2, PLCXD3, CTNNA3, DDX25, KCNIP1, ECRG4, KIR3DP1, SPATA22, DAO, ADGRB3, MYOC,
NR1H4, KIR3DS1, SORCS1, UGT3A1, AVPR1B, CDH10, CTXN3, CNTN2, PYY, COL19A1, SLITRK3, CCDC169, POU3F4, P2RX2, AKAIN1, PCDH8, RFPL3, NRXN1, TRDN, ROPN1, SPINK2, CADM3, SNTG2, CTXND1, ITPRID1,
GPR12, ACADL, MGAT4C, RPH3A, NPAS4, TRAPPC3L, CCL15, TNFRSF13B, MRGPRX2, CA10, ADCYAP1R1, RGS22, KCTD4, SLC30A10, LRTM1, LRRTM1, LMO1, HHATL, P2RY4, MAMDC2, ASCL4, RIPPLY2, SYNDIG1L, KCNA1, TMEM196,
SFTPC, SCGB2A2, CD209, EPHA6, SPIB, NKX1-2, SPATA31E1, GPR15, TMEM151B, CFC1B, NOTO, GPC5, HPCAL4, RASGEF1C, MT2A, KIR3DL2, CSHL1, MS4A10, NOL4, TRIM63, SNTG1, ELANE, SLC4A1, KCNQ5, CNGA3,
GRIA2, VSTM2A, CMTM5, ALK, CCDC160, POM121L2, HAND1, MORN5, TACR3, PCARE, VSX2, PGA4, PCOLCE2, CELA3A, RFPL2, CNR1, NLGN1, MROH2B, CLCNKA, UGT2B4, MAGEE2, CPB1, SERPINA11, NPY, NAT8,
DUSP21, OTOP2, STMN4, AMER2, MYT1L, GPM6A, KCNH5, SVOPL, ADIPOQ, MMD2, GRIA4, PROKR1, SORCS3, SH2D7, PGA3, GDF1, VEGFD, LRRC52, PI16, TUBB4A, APOC3, SLC17A3, ARL5C, GC, ANGPTL7,
SPATA4, FRMPD4, AICDA, RFPL4A, HS3ST6, TMEM229A, KRT14, SLC6A15, CLEC4G, SPAM1, GABRG3, FEV, HSD3B2, KIR2DL1, ATP2B3, CLDN8, FUT9, LIX1, SLC6A11, CNTFR, AADACL4, GH1, SYT9, OR8D4, KCNC2,
CNTNAP4, VXN, MYL7, FETUB

Gene set: PMC8333028-Table1.XLSX-Diff Down-TableS1 The Result Of DEG
Study: PMC8333028
